Organism: Homo sapiens
Source: Enrichr library Rummagene signatures
Set type: gene sets mined from supplementary tables of open-access papers
Resource: https://rummagene.com/

Labelled up (872):
AAGAB, ABCA4, ABCA8, ABCB4, ABCC3, ABCC4, ABCD2, ABCG2, ABHD12B, ACOT11, ACSBG1, ACSF2, ACTN1, ACTN2, ACTR5, ADA, ADAM8, ADAM9, ADAMTS3, ADAMTS6, ADAMTSL1, ADAMTSL3, ADAMTSL4, ADCY10, ADGRF3,
ADGRF4, ADGRV1, AEBP1, AFAP1L1, AGA, AGBL1, AGBL2, AGRN, AIM2, AIRE, AK8, AKR1E2, ALDH6A1, ALG11, ALG8, ALKAL2, ALOXE3, ALPK3, ANGEL2, ANGPTL6, ANKMY2, ANKRD23, ANKRD31, ANKZF1, ANP32B,
ANXA2, ANXA2P2, ANXA3, ANXA5, APBB1IP, APLF, APRT, ARAP2, ARAP3, ARC, ARHGAP28, ARL9, ASPM, ASRGL1, ATG9B, ATP11C, ATP8B3, AXL, B3GNT2, BBOF1, BCKDHB, BEND4, BMP3, BOC, BORCS7,
BRDT, BRINP3, BST1, BTBD16, BTG4, C6, CA4, CABP5, CACNA1F, CACNG6, CAPN11, CAPN12, CARD10, CARD14, CARD6, CARNS1, CASP8, CASR, CATIP, CATSPER2, CAV2, CAVIN1, CBX2, CBX3, CBY1,
CC2D2B, CCBE1, CCDC122, CCDC127, CCDC141, CCDC157, CCDC178, CCDC190, CCDC60, CCDC77, CCDC83, CCDC88C, CCL25, CCN5, CCND1, CCNE2, CCNH, CCT6B, CD109, CD163, CDC25A, CDH17, CDH20, CDK15, CDK2,
CDKN1A, CEMIP2, CENPK, CENPM, CEP112, CEP162, CEP57L1, CERCAM, CERKL, CFAP157, CFAP20DC, CFAP210, CFAP418, CFAP43, CFAP68, CFI, CHAC2, CHCHD4, CHD1L, CHD7, CHRFAM7A, CHRNA7, CHUK, CINP, CKAP2L,
CLGN, CNGA3, CNGB3, CNKSR3, CNOT10, CNTNAP4, COL11A1, COL24A1, COL4A4, COL5A2, COL6A2, COL9A1, COP1, COQ10B, COQ4, CORIN, COX18, CPS1, CPSF1, CPSF3, CR1, CR1L, CRB1, CREB3L3, CRIP3,
CSDC2, CTNNA3, CTNNAL1, CTNS, CTSK, CTSS, CYBA, CYBRD1, CYP17A1, CYP1B1, CYP2J2, CYYR1, DAAM2, DACT1, DCAF8, DCBLD1, DCDC2B, DCLK3, DCUN1D3, DDO, DDR2, DENND1C, DGKB, DHODH, DHX35,
DNAAF4, DNAAF8, DNAH9, DNAI7, DNAJC22, DQX1, DSC1, DSC2, DSC3, DSG2, DUSP18, DUT, DYDC1, DYDC2, EBI3, ECT2, EDA2R, EDARADD, EEF1AKMT1, EFEMP1, EFEMP2, EFNA1, EFS, ELOVL2, EME1,
EMILIN1, ENDOU, EPB41L4A, EPHA8, ERI1, ERICH2, ERLEC1, ERO1B, ESPL1, ESR1, EXOSC5, EXPH5, EXT2, EYA1, F10, F2RL1, FAAP24, FABP7, FADS1, FAIM, FAM151B, FAM221B, FAM227B, FAM53A, FANCA,
FANCC, FANCM, FAT4, FBXL13, FBXO17, FBXW8, FCRL3, FCRL5, FEM1C, FER1L5, FES, FGD2, FGF2, FIGNL2, FILIP1, FILIP1L, FKBP10, FKBP7, FMNL3, FMOD, FOXJ2, FOXM1, FOXP3, FRG1, FRMD4A,
FRMPD2, FRMPD2B, FRRS1, FTSJ3, FUCA1, FUOM, FYCO1, GAB3, GALNT12, GALNT15, GALNT6, GAS1, GBGT1, GEM, GFER, GGCX, GGH, GIMAP4, GINS1, GJA1, GKAP1, GLRX2, GPAM, GPBAR1, GPC4,
GPNMB, GPR137, GPR26, GPR37L1, GREB1L, GREM1, GRP, GRTP1, GSTM1, GSTM5, GTF2B, GUCY2D, GXYLT1, HAAO, HAS3, HDX, HEATR3, HECTD2, HECTD3, HEG1, HELLS, HEPH, HEPHL1, HFE, HJURP,
HK3, HMGA2, HPS5, HSD17B6, HSD17B8, IARS1, IFI27, IFI27L1, IFI27L2, IFITM10, IFNA1, IFNA10, IFNA13, IFNA14, IFNA16, IFNA17, IFNA2, IFNA21, IFNA4, IFNA5, IFNA6, IFNA7, IFNA8, IFT88, IGDCC4,
IGLL1, IGLL5, IHO1, IL10RA, IL12RB2, IL13RA1, IL20RA, IL4I1, IL6R, IMPACT, INPP5A, IQCC, IQGAP1, IRAK3, ISLR2, ITFG2, ITGA11, ITGA2, ITGA6, ITGAE, ITGB4, ITPRIPL1, JAML, KATNAL1, KCNIP3,
KCNJ1, KCNJ10, KCNMB2, KDM3A, KDR, KIAA0930, KIF14, KIF23, KL, KLF3, KLHDC4, KLHDC8B, KLHL1, KLHL14, KLHL33, KLHL5, KLK1, KPTN, L3MBTL4, LACC1, LAMA1, LAMA3, LAMA4, LAPTM4A, LARS2,
LBR, LCA5, LCA5L, LEMD1, LGALS4, LIAS, LIN28B, LITAF, LMAN1, LOXL3, LPAR6, LRBA, LRCH1, LRIG3, LRRC69, LRRIQ3, LTBP1, LTBR, LVRN, LY6G5C, LYPD6B, MANEA, MAOA, MAP2K6, MAP3K6,
MAPK13, MAPKAPK3, MAT1A, MBTD1, MCCC1, MCEE, MCM2, MED27, MEGF11, MEIOB, MEST, METAP1D, METTL16, METTL25B, METTL4, MFGE8, MGAM, MICALL2, MIMS1, MIPEP, MIS18A, MIXL1, MKS1, MMAA, MMD2,
MOB3C, MOSPD1, MPP3, MPV17L2, MPZL1, MPZL3, MRC1, MRPL1, MRPL15, MRPL39, MRPL48, MSN, MST1R, MTARC2, MTFR2, MTIF2, MTMR10, MTPAP, MXRA8, MYBPC3, MYH7, MYLK, MYO19, MYO7B, MYPN,
N4BP2, NAALADL2, NANP, NCAPH, NCKAP5, NCR1, NDUFA1, NDUFA12, NECTIN4, NEDD1, NEDD4, NEK8, NEK9, NELL1, NETO2, NFATC2, NFE2L3, NFKBIZ, NHSL1, NIM1K, NIPAL4, NKD2, NOP16, NOPCHAP1, NPAS4,
NR1I3, NT5DC2, NTHL1, NUBPL, NUDT13, NUDT8, NXT2, ODAD3, OGG1, OPHN1, OPLAH, OPRM1, ORC5, OSTC, OVOL1, OXCT2, P4HA3, PACSIN3, PADI2, PALD1, PAOX, PARP4, PASK, PATL2, PCDH12,
PDE10A, PDE3A, PDLIM1, PDSS1, PDYN, PDZD7, PDZRN4, PECR, PEX12, PEX3, PGAP1, PGM2, PHKA1, PHKB, PHKG2, PIGA, PIGB, PIGP, PIGX, PIWIL1, PLAG1, PLAU, PLCB2, PLCD4, PLEK,
PLEKHD1, PLEKHF2, PLEKHH2, PLGRKT, PLK1, PLVAP, PLXDC1, PLXNB1, PLXNB3, PLXNC1, PM20D1, PMP2, POFUT1, POGLUT1, POLH, POLR1B, POLR1E, POLR3G, POP5, POU3F3, PPEF1, PPFIBP2, PPIL6, PPP1R14C, PPP1R35,
PPP2R1B, PRDM6, PREX1, PREX2, PRKD3, PRKX, PRKY, PRSS16, PRSS22, PRSS41, PRSS55, PRTG, PSAT1, PTCD2, PTPN14, PTPN6, PTPRB, PUS10, PXDC1, RACGAP1, RAD21L1, RAD9A, RAMP1, RASGEF1B, RASGRP3,
RASL11A, RBKS, RBL1, RBM24, RBM41, RBM44, RBM45, RBMS1, RBP3, RCC1, RCOR1, RECQL, REEP3, REST, RETSAT, RFXANK, RGMA, RGR, RGS22, RIOK2, RMND1, RNF213, RPA3, RPLP2, RRAS2,
RRP1B, RSL1D1, RSPH10B, RSPH10B2, RTKN2, RTTN, RWDD2A, S100A14, S1PR1, SCLT1, SCTR, SCUBE1, SCUBE2, SDR42E1, SEC14L5, SEC61A2, SENP2, SERAC1, SERPINB13, SERPINB8, SET, SETDB2, SETSIP, SFRP1, SFT2D1,
SGK1, SH3RF2, SHISA3, SHROOM1, SIDT2, SIGLEC1, SIGLEC24P, SIGLECL1, SIMC1, SIPA1, SIRT4, SLC12A3, SLC12A4, SLC12A6, SLC19A2, SLC1A3, SLC24A3, SLC25A30, SLC25A35, SLC25A40, SLC25A43, SLC26A5, SLC26A6, SLC26A7, SLC2A10,
SLC2A12, SLC35D1, SLC35D3, SLC37A2, SLC43A1, SLC5A10, SLC7A6, SLC9B1, SLC9B2, SMC5, SMIM30, SMO, SMTN, SMYD3, SNRNP48, SNTG2, SNX11, SNX29, SNX29P2, SNX9, SP100, SP7, SPAG6, SPATA1, SPATA19,
SPATS1, SPDL1, SPINK5, SPPL2A, SRD5A2, SRPK1, SRPK3, SRR, SRSF6, SSPN, ST18, ST7L, STAB2, STAMBPL1, STC1, STK10, STK3, STK38, STKLD1, STYK1, SUGCT, SULF2, SURF1, SURF2, SWAP70,
SWT1, SYCP3, SYDE1, SYNDIG1L, SYPL2, TADA1, TANGO6, TBC1D1, TBC1D23, TBCEL, TBL1X, TBL1Y, TCAIM, TCP11, TEC, TEDC1, TEK, TEKTIP1, TENT5A, TEP1, TERB1, TERF1, TEX15, TGFBR1, THBS1,
THTPA, THYN1, TIMM10, TIMM22, TLR4, TMC6, TMCO6, TMEM106C, TMEM135, TMEM143, TMEM176A, TMEM186, TMEM202, TMEM235, TMEM82, TMEM87A, TMPRSS7, TMTC2, TMTC4, TNC, TNFAIP3, TNFAIP6, TNIP2, TNIP3, TNK1,
TNN, TOPBP1, TP53INP1, TPTE, TPTE2, TRAF4, TRAF5, TRAFD1, TRDN, TRHR, TRIM21, TRIM38, TRIM63, TRIP10, TRPM6, TSACC, TSGA10, TSPAN11, TSSK4, TTC16, TTC21A, TTC23L, TTC27, TTC6, TTF1,
TTLL3, TTLL4, TTN, TTYH2, TUBD1, TXK, UACA, UBA7, UBAC1, UFD1, ULBP1, ULBP2, ULBP3, UQCC3, UQCC5, USP15, USP44, VANGL1, VANGL2, VAT1, VIM, VIT, VSIG10L, VWA3B, VWC2,
VWDE, WDR36, WDR54, WDR62, WDR93, WDSUB1, WFIKKN1, WIPF1, WNT7B, WNT9A, WRAP53, WRN, WTIP, XRCC3, XRCC4, ZFAND4, ZFHX4, ZKSCAN7, ZNF107, ZNF124, ZNF136, ZNF208, ZNF219, ZNF239, ZNF333,
ZNF354B, ZNF354C, ZNF420, ZNF45, ZNF454, ZNF486, ZNF506, ZNF536, ZNF670, ZNF679, ZNF691, ZNF7, ZNF722, ZNF729, ZNF735, ZNF790, ZNF804B, ZNF852, ZNF91, ZNF99, ZSWIM5, ZUP1

Gene list: PMC7668098-pnas.2011884117.sd12.xlsx-upregulated DE genes-GABA RNA Rh-up-DE Genes
Study: PMC7668098
